Organism: Homo sapiens
Source: Harmonizome dataset GeneRIF Biological Term Annotations
Set type: biological term
Association: gene-biological term associations from literature-supported statements describing functions of genes
Measurement: association by literature curation

Genes (7):
- EGFR (epidermal growth factor receptor)
- KRAS (KRas proto-oncogene, GTPase)
- MIR155 (microRNA 155)
- MMP9 (matrix metallopeptidase 9)
- PLAU (plasminogen activator, urokinase)
- RELA (RELA proto-oncogene, NF-kB subunit)
- SMAD4 (SMAD family member 4)

Gene set: egfrnfkappab
